Organism: Homo sapiens
Source: Enrichr library Rummagene transcription factors
Set type: gene sets mined from supplementary tables of open-access papers
Resource: https://rummagene.com/

Genes (1073):
AACS, ABCC5, ABCC8, ABHD14B, ABHD17C, ABHD3, ABHD5, ABL2, ACAD11, ACADM, ACAT1, ACCS, ACOT12, ACSL1, ACSS1, ADAM28, ADAM32, ADD3, ADGRB2, ADGRD1, ADGRL1, ADHFE1, ADTRP, AFAP1, AFF4,
AGO2, AGO4, AHNAK, AIF1L, AIFM2, AIM2, AKAP3, AKAP7, AKAP9, AKNAD1, ALCAM, ALG11, ALG6, ALKBH8, ALOX12B, ALOX5, ALOXE3, ALX4, AMMECR1, ANKRD12, ANKRD13B, ANKRD34B, ANKRD6, ANO8, ANP32A,
ANP32CP, AOPEP, AP1S3, AQP3, ARAP2, ARF3, ARFGEF3, ARHGAP22, ARHGAP29, ARHGAP9, ARHGEF12, ARHGEF25, ARL4A, ARMCX3, ARRDC3, ARSG, ARSI, ASB11, ASIC5, ASPSCR1, ATAD2B, ATAT1, ATF7IP2, ATG2B, ATP1B2,
ATP5MC2, ATP6V0A4, ATP7A, ATXN2L, AUH, B3GNT2, B4GALT2, BACH2, BAG2, BCKDHB, BCL10, BET1, BET1L, BFSP2, BGN, BICC1, BIRC3, BLTP1, BLTP3B, BMPR2, BNIP3L, BORCS5, BRAF, BRMS1L, BROX,
BTBD19, BTBD9, BTF3L4, BTG1, C1QA, C1QB, C1QC, C1RL, C2CD5, C3AR1, C8orf44-SGK3, CA5B, CACHD1, CACNG1, CADPS2, CAGE1, CALCOCO2, CALCRL, CAMK2B, CAMK4, CAND2, CARD6, CARF, CARMIL3, CARNS1,
CASQ1, CATSPER2, CCDC127, CCDC150, CCDC171, CCDC18, CCDC80, CCDC82, CCDC92, CCL15, CCL23, CCNDBP1, CCNJL, CD4, CD47, CD9, CDC37L1, CDC50B, CDCA7, CDK10, CDK16, CDK5, CDS1, CEACAM16, CEBPB,
CEMIP, CENPU, CERT1, CETN2, CGRRF1, CHCHD5, CHD4, CHD9, CHDH, CHIC2, CHIT1, CHMP4C, CHRNB3, CIT, CLCN3, CLDN4, CLIC1, CLIP2, CLK1, CLK4, CLN8, CLOCK, CLPX, CLYBL, CMTM3,
CMTM4, CMTM5, CNNM2, COG3, COL17A1, COL18A1, COL27A1, COL4A4, COL6A1, COL6A2, COL6A6, COL7A1, COPZ1, COQ3, CPEB2, CPLX4, CPT1A, CRACR2B, CREB3L2, CRIP3, CRLF1, CRP, CRYAB, CSF1R, CSNK2A1,
CSNK2A3, CTDSPL, CTF1, CTSB, CUL4B, CWC27, CXADR, CYLD, CYP20A1, DAG1, DAPK1, DCBLD2, DCLK2, DCUN1D2, DDAH1, DDI2, DEDD2, DERL1, DERL2, DESI2, DEXI, DGAT1, DGKH, DHRS7, DISC1,
DIXDC1, DKK1, DKK3, DLK2, DLX5, DLX6, DMXL1, DNAJB9, DNAJC15, DNAJC30, DNASE1L1, DNHD1, DNMT1, DOK4, DOP1A, DPT, DSCAM, DTNB, DUSP11, DUSP15, DUSP19, DYNLT2, DYRK1B, DYRK4, EDEM1,
EDEM2, EEF1AKMT3, EFCAB14, EGFLAM, EHMT2, EIF3J, EIF4E1B, EIF5A2, ELOVL3, EML6, EMX2, ENDOD1, ENKD1, EPB41, EPB41L4B, EPB41L5, EPHX3, EPM2AIP1, EPRS1, EPS15, ERC2, ERCC1, ERCC6L2, ERI2, ERICH3,
ERICH5, ERLEC1, ERN2, ESD, ESRP1, ETF1, EVA1C, EVC, EVL, EXD1, EXOC8, F2, FABP12, FAM107A, FAM107B, FAM178B, FAM76B, FAM8A1, FAM91A1, FAN1, FANCF, FBXL19, FBXO27, FBXO28, FBXO30,
FBXO32, FBXO7, FBXO8, FCER1G, FCHO2, FCHSD2, FCRL1, FCRL2, FGD2, FGF2, FGFR4, FGL1, FGL2, FHIP1A, FKBP10, FLNA, FMN1, FNDC3A, FOXQ1, FRK, FSCN2, FYTTD1, FZD10, FZD4, FZD9,
G6PC3, GAB2, GAB4, GABPB2, GALC, GALE, GALNT4, GAN, GAPDH, GAREM2, GARIN1A, GART, GAS2L1, GATA5, GCC1, GCNT2, GCSAM, GDF9, GDPGP1, GET4, GLTPD2, GMCL1, GMCL2, GMPPA, GMPPB,
GNAT2, GOLGA4, GOLGA5, GOLGB1, GOLPH3L, GPLD1, GPR146, GPR151, GPR176, GPX7, GRAMD2A, GRB7, GRK4, GRPEL2, GRXCR2, GTF3A, H2AC21, HACE1, HAL, HAPSTR1, HAUS3, HBQ1, HCFC2, HDAC9, HEATR5A,
HEXIM2, HEYL, HIBADH, HIC1, HINT3, HLF, HNF4G, HOMER3, HOOK1, HS3ST3A1, HS3ST3B1, HSBP1, HSD11B1, HSD17B1, HSPA13, HSPB6, HTRA2, HYCC2, IARS1, ID3, IDO1, IFNAR1, IFRD1, IGDCC4, IGF1R,
IGF2BP1, IGFBP5, IGFBP6, IGSF8, IL12RB1, IL15, IL9R, ILF3, IMPG2, INHA, INPP1, INPP4A, INSIG1, INSR, INTS11, IPPK, IRAK1BP1, IRAK3, IRAK4, IRF8, ISL2, ITGAV, ITGB2, ITGB6, ITGB8,
ITPKC, ITPR2, ITPRID2, IVNS1ABP, IZUMO1R, JADE1, JAKMIP3, JAML, JMJD8, JOSD1, KCNA3, KCNAB1, KCNH1, KCNH3, KCNH7, KCNJ15, KCNJ8, KCNRG, KCTD11, KCTD8, KCTD9, KDM1B, KDSR, KIAA1217, KIF15,
KIF26B, KL, KLF9, KLHL11, KLHL2, KLHL42, KLK1, KRAS, KRT80, LAMA2, LAMA3, LARP1B, LBR, LCOR, LDAF1, LEF1, LEPR, LGALS8, LGI3, LGR4, LGR6, LGSN, LIG4, LIMD1, LIPE,
LMBRD2, LONRF3, LPGAT1, LRCOL1, LRFN3, LRIF1, LRIT3, LRP1B, LRP4, LRRC10B, LRRC26, LRRC72, LRRC74A, LRRC75A, LRRC75B, LRRN1, LSAMP, LSM11, LTBP3, LTBP4, LYG1, LYPD3, MACC1, MACO1, MAML2,
MAML3, MAN1A2, MANF, MAP3K20, MAP3K8, MAP4K2, MAPRE1, MAPRE2, MAZ, MBIP, MBLAC2, MBP, MCCC2, MCOLN2, MCUR1, MDGA1, MEAF6, MED17, MEI1, MEN1, MFHAS1, MFN1, MFSD11, MFSD6, MGAM2,
MGAT2, MICAL2, MIMS1, MINDY2, MIPOL1, MIS18BP1, MISP, MKLN1, MME, MMEL1, MMP24, MN1, MOB2, MOB3B, MON2, MOSPD1, MOSPD2, MPP2, MPP7, MPZL3, MRE11, MRPS7, MSH5, MSL2, MSX1,
MTMR1, MTMR4, MUC1, MUCL3, MYBL1, MYCBP2, MYH7B, MYLIP, MYSM1, N4BP2L1, N4BP2L2, NACAD, NADK2, NAE1, NCAN, NCKAP5L, NDEL1, NDFIP2, NDP, NECTIN1, NEK7, NFAM1, NFKBID, NFU1, NGLY1,
NLRP1, NME4, NME5, NOD1, NOL4L, NPC1, NPTXR, NPVF, NPW, NR1D2, NR3C1, NSG2, NSMF, NTN4, NUCB2, NUDT12, NUDT5, NUFIP2, NUS1, NWD2, NXN, NXPE3, OAT, OBSCN, OCIAD2,
ODR4, OGT, OLFM1, OMG, OPN3, OPTN, OR2C1, OR6S1, ORAI2, ORMDL1, ORMDL3, OSBPL8, OSER1, OSR1, OSTC, OTC, OTUD7B, OVOL1, OXR1, PABIR2, PAFAH1B3, PAG1, PARP11, PARP4, PARP9,
PATJ, PAWR, PBX2, PCCA, PCDHGA1, PCDHGB4, PCGF5, PCMTD1, PDE3B, PDE4DIP, PDIA2, PDIA5, PDLIM1, PDPK1, PDPK2P, PDZK1, PDZK1P1, PFKFB3, PFN1, PGM2L1, PGM3, PGRMC2, PHACTR1, PHKA1, PI16,
PIK3CA, PITPNB, PITPNC1, PITX3, PKD1L1, PKDCC, PKIB, PKN3, PLA2G12A, PLA2G4D, PLA2G6, PLCG1, PLEKHG5, PLEKHG6, PLEKHH3, PLEKHM3, PLK3, PLXNA2, PLXNB3, POC1B-GALNT4, PODN, POFUT3, POLG2, POLH, POLR1G,
POLR3C, POLR3GL, POU2F2, POU2F3, POU5F1, POU5F1B, PPARGC1A, PPFIA3, PPFIBP1, PPFIBP2, PPIA, PPM1A, PPP1R14C, PPP2R1B, PPP2R2C, PPP2R3A, PPP4R2, PPP4R4, PPP5C, PRAG1, PRDX2, PRDX4, PRELID2, PRKAG2, PRKAR1B,
PRMT1, PRMT8, PRPS2, PRR12, PRRC1, PRRG1, PRRG2, PRSS37, PRUNE2, PSCA, PSEN1, PSORS1C2, PTGFRN, PTP4A3, PTPN14, PTPRC, PTPRF, PXDC1, PYROXD2, QPCTL, R3HDM2, RAB11FIP3, RAB18, RAB30, RAB40C,
RAD51C, RAD54B, RAG2, RALYL, RANBP3L, RAP1GAP, RAP1GDS1, RARA, RASEF, RASGEF1B, RASSF3, RASSF6, RB1, RB1CC1, RBM18, RC3H1, RCC1, RCN1, RDH13, REC114, REC8, RELT, RESF1, RFTN1, RGCC,
RGMA, RGS14, RGS9, RHBDD2, RHCG, RHEB, RHNO1, RHOT1, RIPOR2, RIT1, RMDN3, RNASEH2C, RNF103, RNF149, RNF151, RNF187, RNF213, RNF217, RNF222, RNF24, ROR1, RPIA, RPL7A, RPLP0, RPLP0P6,
RPP40, RPS12, RPS20, RRAGD, RRH, RS1, RSBN1, RTN4, RUNX2, RUNX3, S100A6, SACK1C, SAG, SALL1, SALL2, SAMD1, SAP30, SAPCD1, SARAF, SAT1, SBK1, SCAND1, SCN2B, SCRN3, SDCBP,
SDE2, SDR16C5, SEC14L3, SEC22A, SEC23IP, SEL1L, SELENOP, SENP5, SENP6, SERINC5, SERP1, SERPINB9, SESTD1, SEZ6L2, SF3A2, SF3B5, SFT2D2, SGK1, SGK3, SGPL1, SH3BP2, SH3GLB2, SH3KBP1, SHCBP1L, SHE,
SHISA4, SHISAL2B, SHOC2, SIAH1, SIRT6, SKAP1, SLC10A6, SLC12A2, SLC12A3, SLC13A1, SLC13A4, SLC15A1, SLC1A2, SLC1A4, SLC20A2, SLC22A4, SLC22A5, SLC23A3, SLC25A18, SLC25A31, SLC25A33, SLC27A3, SLC35D2, SLC35E4, SLC36A3,
SLC38A1, SLC38A12, SLC38A8, SLC38A9, SLC39A13, SLC39A14, SLC39A8, SLC3A1, SLC40A1, SLC47A1, SLC47A2, SLC5A3, SLC5A6, SLC6A8, SLC6A9, SLC7A2, SLC7A5, SLC7A6, SLC8B1, SLC9A4, SLF2, SLFNL1, SLITRK6, SLTM, SMAD9,
SMCR8, SMG1, SMIM11, SMIM14, SNIP1, SNRPA, SNX10, SNX11, SNX22, SNX30, SNX5, SNX7, SOD2, SORCS2, SORL1, SORT1, SOWAHB, SP110, SP4, SPAG7, SPAG9, SPATA25, SPATA9, SPATS2L, SPCS3,
SPPL2A, SPR, SPRTN, SPTY2D1, SREK1IP1, SRGAP3, SRP19, SRPK3, SSBP4, SSH2, SSR1, SSUH2, ST18, ST3GAL6, ST6GAL1, STAM2, STAP2, STAT4, STEAP1, STEAP1B, STMN1, STON2, STX12, STYXL1, SULF1,
SULT1E1, SULT2B1, SUMO2, SVOPL, SYNJ2, SYNRG, SYP, TAF10, TAOK1, TASOR2, TBC1D15, TBC1D8, TBC1D8B, TCEA2, TCP11L2, TEF, TERB1, TEX14, TEX15, TEX28, TF, TFEB, TGFB3, TGM2, THG1L,
TIGAR, TIMELESS, TK1, TLE3, TLL2, TLR1, TLR6, TM6SF1, TMED9, TMEM131L, TMEM14A, TMEM170A, TMEM215, TMEM218, TMEM25, TMEM258, TMEM45B, TMEM51, TMEM9B, TMF1, TMIGD1, TMOD1, TMPRSS11A, TMPRSS12, TMPRSS7,
TNFAIP8, TNFSF15, TNNC2, TNNI1, TNR, TPBG, TPO, TPP2, TRAM1, TRDMT1, TRIB1, TRIM16, TRIM16L, TRIM23, TRIM27, TRIM33, TRIM34, TRIM66, TRMT10A, TRMT13, TRNAU1AP, TRPM2, TRPV2, TSKU, TTF1,
TUBA1C, TUBB2B, TVP23A, TXNDC11, TXNDC16, TYW2, U2AF1, U2AF1L4, UBE2J1, UBR1, UBTF, UBXN2A, UCN2, UFL1, UFM1, UNC13C, UNC80, UPK3A, UPP1, USF3, USP31, USP51, USP53, VCPIP1, VEGFA,
VPS53, VWA5A, VWF, WASHC4, WDCP, WDR45, WDR72, WDSUB1, WHAMM, WLS, WWTR1, XPA, XPOT, XRRA1, YIPF7, YWHAQ, ZBTB25, ZBTB37, ZBTB41, ZBTB44, ZBTB47, ZBTB6, ZBTB7C, ZBTB8A, ZDHHC20,
ZDHHC21, ZFP3, ZMYM3, ZMYND11, ZNF236, ZNF277, ZNF354C, ZNF420, ZNF428, ZNF467, ZNF511, ZNF518B, ZNF575, ZNF579, ZNF583, ZNF641, ZNF652, ZNF655, ZNHIT6, ZNRF2, ZSCAN2, ZSCAN22, ZSWIM3

Gene set: PMC8494348-pone.0257161.s002.xlsx-only D20 - OXT NOT ext-Gene Name NR4A2
Study: PMC8494348
